Set: Autoimmune polyglandular syndrome type 1
Species: Homo sapiens
Database: Enrichr library Rare Diseases GeneRIF Gene Lists
Set type: genes associated with a disease
Resource: https://www.ncbi.nlm.nih.gov/gene/about-generif

Genes (47):
TRBV20OR9-2 HLA-DPB1 DAXX ECE2 CDK9 CYP2A6 KCNRG CASR CST2 TH EPO PDCD1 FYB1 BPIFB1 TPH1 HLA-DQA1 IFIH1 GAD2 TGM4 TNF HLA-B STAT1 BACH2 AP2S1 CYP27B1
TMPRSS6 CTLA4 IFNW1 IL7 TPH2 AIRE MICA NLRP5 POU1F1 HLA-DQB1 IL17A FOXP3 CD226 HLA-DRB1 HLA-DRB4 INS STAT4 TSGA10 VIL1 HLA-A KRT17 KRT14
